ERG28 (Saccharomyces cerevisiae): relations recorded in curated interaction databases

ERG28 interacts with ARL3 (IntAct) [PMID 10688190]; NAB2 (BioGRID) [PMID 19840948]; SLF1 (BioGRID) [PMID 22271760].